Organism: Homo sapiens
Source: Harmonizome
Gene-disease associations curated from genetic association studies

## pigeon breeder's lung
An extrinsic allergic alveolitis which is caused by inhalation of antigens from avian excreta. The disease has_symptom abrupt onset of dyspnea, has_symptom cough, has_symptom malaise, and has_symptom fever, after exposure to antigen. (Human Disease Ontology, DOID_13891)
Genes: HLA-DRB1

## lymphoma, b-cell, marginal zone; stomach neoplasms
disease cluster belonging to disease group cancer (Genetic Association Database)
Genes: CD14, NOD2, TLR4

## adenoma; colorectal neoplasms; precancerous conditions
disease cluster belonging to disease group cancer (Genetic Association Database)
Genes: LEPR

## diabetes mellitus; diabetes mellitus, type 2; insulin resistance; metabolic syndrome x
disease cluster belonging to disease group metabolic (Genetic Association Database)
Genes: TCF7L2

## neoplasms, testis; testicular neoplasms
disease cluster belonging to disease group cancer (Genetic Association Database)
Genes: AR

## chronic obstructive pulmonary disease/copd; emphysema
disease cluster belonging to disease group immune (Genetic Association Database)
Genes: MMP9

## acute coronary syndrome; angina pectoris; coronary artery disease;
disease cluster belonging to disease group cardiovascular (Genetic Association Database)
Genes: CD14

## neoplasm recurrence, local; ovarian neoplasm; ovarian neoplasms
disease cluster belonging to disease group cancer (Genetic Association Database)
Genes: BRCA1, BRCA2

## carcinoma, squamous cell; nasopharyngeal neoplasms
disease cluster belonging to disease group cancer (Genetic Association Database)
Genes: BPIFA1

## fibrous dysplasia of bone; osteitis fibrosa disseminata; osteosarcoma
disease cluster belonging to disease group unknown (Genetic Association Database)
Genes: GNAS

## arthritis, juvenile rheumatoid; asthma; lupus erythematosus, systemic
disease cluster belonging to disease group immune (Genetic Association Database)
Genes: TNF

## alcohol abuse; liver disease, alcoholic
disease cluster belonging to disease group chemdependency (Genetic Association Database)
Genes: ADH1B, ALDH2

## high or low factor xiii specific activity.
disease cluster belonging to disease group other (Genetic Association Database)
Genes: F12

## breast neoplasms; carcinoma; melanoma; neoplastic syndromes, hereditary; ovarian neoplasms; pancreatic neoplasms; prostatic neoplasms
disease cluster belonging to disease group cancer (Genetic Association Database)
Genes: BRCA1, BRCA2

## arthritis, rheumatoid; cardiovascular diseases; hypertension; myocardial ischemia; pulmonary embolism; stroke; venous thrombosis
disease cluster belonging to disease group cardiovascular (Genetic Association Database)
Genes: F13A1, FGB, SERPINE1, TNFRSF1B

## colorectal neoplasia.
disease cluster belonging to disease group cancer (Genetic Association Database)
Genes: GH1

## neural tube defects; pregnancy complications
disease cluster belonging to disease group developmental (Genetic Association Database)
Genes: MTHFR

## coronary restenosis; recurrence
disease cluster belonging to disease group cardiovascular (Genetic Association Database)
Genes: UCP3

## obesity; osteoporosis
disease cluster belonging to disease group metabolic (Genetic Association Database)
Genes: COMT, SOX6

## coronary disease; coronary heart disease; myocardial infarction; syndrome
disease cluster belonging to disease group cardiovascular (Genetic Association Database)
Genes: F2, F5

## amyloidosis; arthritis, rheumatoid; rheumatoid arthritis
disease cluster belonging to disease group unknown (Genetic Association Database)
Genes: APOE, HLA-DRB1

## increased serum iron transferrin saturation and hemoglobin
disease cluster belonging to disease group metabolic (Genetic Association Database)
Genes: HFE

## beta-cell function
disease cluster belonging to disease group metabolic (Genetic Association Database)
Genes: PON1

## neoplasms, germ cell and embryonal
Genes: PARP1

## activated protein c resistance; pulmonary embolism; pulmonary embolisms; thrombophilia; venous thrombosis
disease cluster belonging to disease group cardiovascular (Genetic Association Database)
Genes: F2, F5

## chromosome aberrations; chromosome abnormality; lymphocytosis
disease cluster belonging to disease group unknown (Genetic Association Database)
Genes: FARP2, IRF4, PRKD2

## adenoma; adrenal gland neoplasms; adrenal neoplasm; diabetes mellitus type ii; diabetes mellitus, type 2
disease cluster belonging to disease group cancer (Genetic Association Database)
Genes: NR3C1

## fatty liver; insulin resistance; weight loss
disease cluster belonging to disease group unknown (Genetic Association Database)
Genes: APOC3

## pancreatitis, acute necrotizing
Genes: DEFB1

## coronary disease; graft occlusion, vascular
disease cluster belonging to disease group cardiovascular (Genetic Association Database)
Genes: CYP2C19


Collection: GAD Gene-Disease Associations
